# POLR2J3

Organism: Homo sapiens
Source: miEAA, miRTarBase mature

microRNAs (52):
- hsa-miR-6754-5p
- hsa-miR-3689a-3p
- hsa-miR-6780a-5p
- hsa-miR-3689d
- hsa-miR-887-5p
- hsa-miR-3689b-3p
- hsa-miR-3126-5p
- hsa-miR-6785-5p
- hsa-miR-4750-5p
- hsa-miR-7157-5p
- hsa-miR-3913-5p
- hsa-miR-1273h-5p
- hsa-miR-4739
- hsa-miR-6788-5p
- hsa-miR-338-3p
- hsa-miR-30b-3p
- hsa-miR-7977
- hsa-miR-3689c
- hsa-miR-149-3p
- hsa-miR-765
- hsa-miR-4728-5p
- hsa-miR-4270
- hsa-miR-4785
- hsa-miR-6499-5p
- hsa-miR-6875-5p
- hsa-miR-6880-5p
- hsa-miR-4310
- hsa-miR-6883-5p
- hsa-miR-7845-5p
- hsa-miR-4441
- hsa-miR-7113-5p
- hsa-miR-30c-2-3p
- hsa-miR-450a-1-3p
- hsa-miR-6508-3p
- hsa-miR-6799-5p
- hsa-miR-4640-5p
- hsa-miR-30c-1-3p
- hsa-miR-3122
- hsa-miR-1249-5p
- hsa-miR-6134
- hsa-miR-1321
- hsa-miR-6851-5p
- hsa-miR-6515-5p
- hsa-miR-6513-5p
- hsa-miR-7106-5p
- hsa-miR-939-3p
- hsa-miR-7847-3p
- hsa-miR-6779-5p
- hsa-miR-4726-5p
- hsa-miR-6089
- hsa-miR-4756-5p
- hsa-miR-6797-5p
